# GOLT1B

Organism: Homo sapiens
Source: miEAA, miRTarBase mature

microRNAs (16):
hsa-let-7d-5p, hsa-miR-103a-3p, hsa-miR-106b-5p, hsa-miR-122b-5p, hsa-miR-124-3p, hsa-miR-142-3p, hsa-miR-155-5p, hsa-miR-16-5p, hsa-miR-2116-5p, hsa-miR-22-5p, hsa-miR-338-5p, hsa-miR-3611, hsa-miR-3617-5p, hsa-miR-4677-5p, hsa-miR-4699-3p, hsa-miR-641
